# Pulmonary arteriovenous malformation

Organism: Homo sapiens
Source: Enrichr library Rare Diseases AutoRIF Gene Lists
Set type: genes associated with a disease
Resource: https://amp.pharm.mssm.edu/geneshot/

Genes (155):
ABO, ABR, ACD, ACE, ACR, ACVRL1, ADAM17, ADGRA2, ADO, AFP, AGA, AGTR2, AIDA, AIRE, ALK, AMT, ANG, ANGPTL4, APCS, APOE, ARC, ARG1, ASL, ATM, AVP,
BAD, BCR, BMP4, BMP7, BMPR2, BOLL, C6, C7, CAD, CAPS, CAST, CBLIF, CCN2, CCS, CD4, CD68, CDK9, CEACAM5, CFD, CHIA, CIC, COIL, COL18A1, COL3A1, CORT,
CRP, DLL4, DPT, DUT, EFNB2, EGFR, EMILIN2, ENDOU, EPHB4, EPO, ERAS, FBN1, FEV, FGF2, FRY, FYN, GAN, GDF2, GIP, GLA, GPT, HGF, HIF1A, HIRA, HMOX1,
HP, HTT, ICAM1, ICAM2, IDE, IHH, IL1B, IL6, INA, INS, ITGB8, JAG1, JAG2, KDR, KLHL27, KY, LPA, LUM, MAGI2, MAL, MALL, MANEA, MARCO, MARS1, MFAP4,
MGP, MIP, MSC, MSN, MTM1, MVP, MYH9, NMS, NODAL, NOS2, NOTCH4, NOTO, OLAH, OSCAR, PAH, PAM, PCNA, PDGFRB, POLE, POMC, POR, PTEN, PTGS2, PTPN14, PTS,
PVR, RAN, RASA1, RECK, SACS, SKIL, SMAD1, SMAD2, SMAD3, SMAD4, SMAD5, SORBS3, SP1, SP3, SPN, SRI, STAT3, STS, TAFAZZIN, TGFB1, TGFBR1, TGFBR2, TMEM100, TNF, TNN,
TPR, TTPA, USH2A, VEGFA, VIP
